# organic acid transmembrane transporter activity (GO:0005342)

Organism: Homo sapiens
Source: miEAA, GO Annotations indirect mature

microRNAs (39):
hsa-miR-1273h-5p, hsa-miR-1321, hsa-miR-149-3p, hsa-miR-1827, hsa-miR-24-3p, hsa-miR-30b-3p, hsa-miR-30c-1-3p, hsa-miR-30c-2-3p, hsa-miR-3122, hsa-miR-3689a-3p, hsa-miR-3689b-3p, hsa-miR-3689c, hsa-miR-383-3p, hsa-miR-3913-5p, hsa-miR-3929, hsa-miR-4445-3p, hsa-miR-4478, hsa-miR-450a-1-3p, hsa-miR-4649-3p, hsa-miR-4722-5p, hsa-miR-4728-5p, hsa-miR-4739, hsa-miR-4756-5p, hsa-miR-4768-3p, hsa-miR-548al,
hsa-miR-6513-5p, hsa-miR-665, hsa-miR-6779-5p, hsa-miR-6780a-5p, hsa-miR-6785-5p, hsa-miR-6788-5p, hsa-miR-6799-5p, hsa-miR-6808-5p, hsa-miR-6883-5p, hsa-miR-6893-5p, hsa-miR-7106-5p, hsa-miR-7160-5p, hsa-miR-887-5p, hsa-miR-940
